abnormal long-term depression
Mus musculus, Mouse Genome Informatics, Mammalian Phenotype annotations of single-gene genotypes

change from the normal, persistent activity-dependent decrease in synaptic efficacy between neurons, often following slow, weak stimulation of neurons

Identifier: MP:0001898
Synonyms: abnormal long term depression; abnormal LTD
Parent terms: is a abnormal synaptic depression
Child terms with annotated genes: reduced long-term depression (43); absent long-term depression (29)

Genes whose perturbation gives this phenotype (21):
- Cbln1 (cerebellin 1 precursor protein): Cbln1<tm1Jim>/Cbln1<tm1Jim> PMID:16234806
- Nr2f1 (nuclear receptor subfamily 2, group F, member 1): Nr2f1<tm1Mjts>/Nr2f1<+> PMID:31600777
- Camk2a (calcium/calmodulin-dependent protein kinase II alpha): Camk2a<tm5Sva>/Camk2a<tm5Sva> PMID:12408851
- Cyfip1 (cytoplasmic FMR1 interacting protein 1): Cyfip1<tm1Yhj>/Cyfip1<+> PMID:26474913
- Grin2b (glutamate receptor, ionotropic, NMDA2B (epsilon 2)): Grin2b<tm2Mim>/Grin2b<tm2Mim> PMID:9768843
- Rims1 (regulating synaptic membrane exocytosis 1): Rims1<tm1Sud>/Rims1<tm1Sud> PMID:11797010
- Efnb3 (ephrin B3): Efnb3<tm1Nwg>/Efnb3<tm1Nwg> PMID:14699416
- Fmr1 (fragile X messenger ribonucleoprotein 1): Fmr1<tm1Cgr>/Fmr1<tm1Cgr> PMID:16055059; Fmr1<tm1Cgr>/Y PMID:16055059; Fmr1<tm1Rbd>/Y PMID:20011099
- Slc8a2 (solute carrier family 8 (sodium/calcium exchanger), member 2): Slc8a2<tm1(cre)Hssh>/Slc8a2<tm1(cre)Hssh> PMID:12818181
- Nrgn (neurogranin): Nrgn<tm1Sut>/Nrgn<tm1Sut> PMID:12097504
- Shank3 (SH3 and multiple ankyrin repeat domains 3): Shank3<tm1.1Pfw>/Shank3<+>; Shank3<tm1Cmpl>/Shank3<tm1Cmpl> PMID:26134648
- Arhgef6 (Rac/Cdc42 guanine nucleotide exchange factor 6): Arhgef6<tm1Kkut>/Y PMID:21989057
- Bace1 (beta-site APP cleaving enzyme 1): Bace1<tm1Pcw>/Bace1<tm1Pcw> PMID:16354928
- Grid2ip (glutamate receptor, ionotropic, delta 2 (Grid2) interacting protein 1): Grid2ip<tm1.1Mmsh>/Grid2ip<tm1.1Mmsh> PMID:18509461
- Cdk5r1 (cyclin dependent kinase 5, regulatory subunit 1): Cdk5r1<tm2.1Lht>/Cdk5r1<tm2.1Lht> PMID:24725413
- Cd247 (CD247 antigen): Cd247<tm1Lov>/Cd247<tm1Lov> PMID:11118151
- Foxp2 (forkhead box P2): Foxp2<tm2.1Woen>/Foxp2<tm2.1Woen> PMID:19490899
- Gprasp2 (G protein-coupled receptor associated sorting protein 2): Gprasp2<tm1.1Jpe>/Y PMID:30926797
- Camk2b (calcium/calmodulin-dependent protein kinase II, beta): Camk2b<tm1Yelg>/Camk2b<tm1Yelg> PMID:19503086
- Cpeb3 (cytoplasmic polyadenylation element binding protein 3): Cpeb3<tm1.2Yshu>/Cpeb3<tm1.2Yshu> PMID:24155305
- Slc24a2 (solute carrier family 24 (sodium/potassium/calcium exchanger), member 2): Slc24a2<tm1Jlyt>/Slc24a2<tm1Jlyt> PMID:16407245

Further genes annotated to more specific terms (60):
Park7, Drd2, Cspg5, St8sia4, Gfap, Srcin1, Prkacb, Nsf, Dagla, Kif17, Spred1, Dpysl5, Akap5, Plat, Rarb, Sorcs3, Gria1, Ftsj1, Wasf1, Adgrb1, Pink1, Nlgn3, Lrrc7, Ppp1r9b, Nos1,
Prex1, Wwc1, Rbfox3, Prkar1b, Ryr3, Ptpn4, Trpv1, Plcb4, Chrm1, Scn4b, Ralbp1, Shank2, Lepr, Raver1, Myo5a, Gria2, Dlgap4, Dgkg, Pick1, Grm1, Kif3b, Adcy8, Atad1, Ube2a, Grid2,
Gnaq, Cnr1, Arhgef9, Tor1a, Lama2, Caly, Camk4, C1ql1, Vgf, Grm2
